# thiocyanate peroxidase activity

Organism: Rattus norvegicus
Source: Gene Ontology annotations
Aspect: molecular function
Evidence codes: IBA biological aspect of ancestor; ISO sequence orthology

Catalysis of the reaction: thiocyanate + H2O2 + H+ = hypothiocyanous acid + H2O.

Genes annotated directly (1):
- Lpo (lactoperoxidase): enables, IBA; ISO

Identifier: GO:0036393
Parent terms: is a peroxidase activity
